Organism: Xenopus laevis
Source: Alliance of Genome Resources disease annotations
Evidence codes: IEA electronic annotation

Associated genes (2):
- tekt3.L (tektin 3 L homeolog): implicated via orthology, IEA based on TEKT3 (Hsa)
- tekt3.S (tektin 3 S homeolog): implicated via orthology, IEA based on TEKT3 (Hsa)

Disease: spermatogenic failure 81
A spermatogenic failure characterized by oligoasthenoteratozoospermia with acrosomal hypoplasia and detachment of the acrosome from the sperm head that has material basis in homozygous or compound heterozygous mutation in the TEKT3 gene on chromosome 17p12.
Identifier: DOID:0070580
Synonyms: SPGF81
Parent terms: is a autosomal recessive disease; is a spermatogenic failure
